# GO0043588 skin development

Organism: Homo sapiens
Source: miEAA, miRWalk GO mature

microRNAs (64):
hsa-let-7b-5p hsa-let-7d-5p hsa-let-7e-5p hsa-let-7f-5p hsa-miR-1-3p hsa-miR-106b-3p hsa-miR-106b-5p hsa-miR-10a-5p hsa-miR-10b-5p hsa-miR-122-5p hsa-miR-1226-3p hsa-miR-124-3p hsa-miR-128-3p hsa-miR-135a-5p hsa-miR-135b-5p hsa-miR-141-3p hsa-miR-146a-5p hsa-miR-148a-3p hsa-miR-148b-3p hsa-miR-155-5p hsa-miR-16-5p hsa-miR-17-5p hsa-miR-183-5p hsa-miR-186-5p hsa-miR-18a-3p
hsa-miR-192-5p hsa-miR-193b-3p hsa-miR-200a-3p hsa-miR-200b-3p hsa-miR-200c-3p hsa-miR-204-5p hsa-miR-21-5p hsa-miR-210-3p hsa-miR-214-3p hsa-miR-215-5p hsa-miR-221-3p hsa-miR-222-3p hsa-miR-23a-3p hsa-miR-24-3p hsa-miR-26b-5p hsa-miR-27a-3p hsa-miR-29a-3p hsa-miR-29b-3p hsa-miR-29c-3p hsa-miR-30a-5p hsa-miR-30c-5p hsa-miR-32-5p hsa-miR-320a-3p hsa-miR-324-5p hsa-miR-331-3p
hsa-miR-335-5p hsa-miR-34a-5p hsa-miR-378a-3p hsa-miR-378a-5p hsa-miR-429 hsa-miR-455-3p hsa-miR-484 hsa-miR-532-3p hsa-miR-615-3p hsa-miR-744-5p hsa-miR-9-5p hsa-miR-92a-3p hsa-miR-93-3p hsa-miR-99a-5p
